PMC6996923-elife-46981-supp2.xlsx-MYOG Up Only Vs OCT4-Column ID
Homo sapiens, Enrichr library Rummagene signatures

Study: PMC6996923
Set type: gene sets mined from supplementary tables of open-access papers
Resource: https://rummagene.com/

Labelled up (837):
CRYL1, HSPA1A, KIF24, CACNA1S, KLHL41, MAP1A, ATP2B1, TMOD1, YPEL1, RAB4A, KLHL40, TRPT1, YPEL3, IFRD1, PPM1A, NCOA7, ITPRID2, DYRK1A, PRKN, UFSP1, SPX, ATXN1, KRT40, CHRNB1, GJD2,
SH3BGR, MST1, DHRS7C, PTGDS, CAVIN4, WBP1L, CSMD1, PGBD5, MYBPC1, ARX, ARID5A, CREBRF, COG3, GDF15, ASB4, SNTB1, PRH2, COBL, LMOD3, MYL11, CA10, POPDC1, LMNA, NKX6-2, AGL,
SAMD4A, TBC1D8, MID2, SSH3, TLCD4, TNNT1, ABLIM3, MINAR1, AKAP8L, ARMCX2, STX5, MST1L, TMEM38A, ATG4A, EPB41L3, ADAM12, THBD, USP2, TET3, TMCC1, NHSL1, PPM1E, PABIR2, LRRC30, XRN1,
AKT3, CHRND, EXOC6, PRADC1, IQSEC1, WHAMM, SLC25A42, SATB1, CSRP2, SEPTIN4, FBXW7, PCDHB1, BTBD6, CCDC90B, GREP1, CACNG4, PARP9, TBL1XR1, KLF5, ADPRHL1, MYH3, SYNC, GON4L, ENPP4, RPRM,
MAGED1, TGFB3, ACSL1, CFL2, TTLL11, MYO18B, MYH7B, SMYD1, SLC66A2, NOD2, TRIB2, FAM78A, SLC4A3, MYADM, LIMS2, RASGRP3, CLK1, TRIP12, USP18, MACF1, RUSC2, ANK2, RALYL, GLCCI1, PPFIA4,
ZFP36, CASKIN2, SEMA6D, PRR32, OSBPL7, RHOQ, EDEM3, TIMM22, MRAP2, MLLT3, RAB9B, CHD2, KPNA1, VPS39, ACTN2, KLHL30, FITM1, WSB1, FOXO1, PXN, TMEM120B, ANKS1A, FRMD3, EAF2, MORC4,
ISL1, AK1, SERPINF1, GOLGA2, LCAT, GALK1, RBM38, EPM2A, MED19, MTHFR, AKAP17A, FOXO4, RTN2, FLNC, STAM2, MIXL1, SPHKAP, CDKN2D, MAU2, GLRX2, DDIT3, SPTB, CACNA1H, PPP2R3B, SIRT4,
PDLIM5, CARF, KREMEN2, NEURL1, RBM24, UROS, B3GALT2, LYSMD4, ACHE, ALAD, PRKAR1B, CLK3, NPC1, NELL1, RTL1, MAML3, INPP4B, LIMA1, SGCG, MGLL, WDTC1, JSRP1, ITGB3, REPS2, ITGA4,
UBE2QL1, GORASP2, STX1A, RIPOR2, CMYA5, TNNC2, PPP1R3C, NEK7, BCL2L13, MAMLD1, MYPN, ATOSA, PLCE1, ZNF622, PICALM, CYLD, CACNA2D1, KCNJ4, IFIT1B, PREPL, PROB1, KLHL31, KLHL28, PYROXD1, ELL,
YPEL5, KSR1, TBC1D1, TNFAIP1, SEMA3D, SPRY2, PTGES3L, PLAC1, ACTA1, MROH9, TUBGCP6, MYLIP, ANKRD46, LRRN1, RASSF4, SMAP1, TMUB2, TMCC2, SLC25A30, KIF19, PRB3, FLRT2, INTS12, TRIM45, RYR1,
PKIA, FSD1L, ACTC1, ZNF668, WNT9A, CASQ2, PLEKHA7, PCSK6, RPRD1B, EHD1, SPATA20, CDC42EP2, SECISBP2L, STOML1, N4BP2L1, PLEKHM3, DNAJB2, N4BP1, TNNT3, MNAT1, PRKAA2, PPP1R3F, IQCK, SLC7A7, POU6F1,
RASAL2, NPNT, TNNT2, PDE6B, COL11A2, PWWP3B, TEAD4, DMD, CRPPA, NKAIN2, PLEKHM2, CALCRL, MYOT, SASH1, MPC2, GPC5, MYO16, FHL1, PRKAB2, NKIRAS1, AKAP11, STIM1, DIP2C, ARMCX4, BCL2L1,
NMNAT1, PRH1, KCNJ2, TTN, ARHGAP36, RASD1, DGKB, SLC4A2, GMPR, SLC25A34, SLC15A2, BAG3, EHBP1L1, TMEM9B, COG5, ELF1, DCX, ADORA1, ZYG11B, ITSN2, COLQ, SPHK1, KCNJ6, RNF227, TRIM38,
OFD1, RALGPS2, DLG2, SCT, DBH, ZFAND2A, MYOM1, SYNGR2, ZCCHC12, DYSF, TBCC, KIAA1671, SETD7, KLHL18, EFHD2, ADPRM, MAP6D1, DEPDC7, NIPSNAP3A, DGKD, RPS6KB1, MYF6, ATF7, ACSF2, TM6SF1,
ITGB1BP2, CCDC169-SOHLH2, ZNF275, CAP2, IL13RA1, FSTL5, PRB2, LDB3, MYOG, MTURN, CDC14C, ITGB6, HEMK1, FBXL22, MYORG, MYMX, DYNC1I1, PRIMPOL, ATP2A1, SCAF11, NIPSNAP3B, FGF13, RPS6KA5, NRN1, USP13,
NMNAT3, FAM193B, RFX3, SNX18, HJV, MYADML2, ADAMTSL5, MTMR1, MAPK1, NOL3, SHISAL1, FAM222A, CORO7, DNAJC5, DYRK2, PURB, ADGRA1, SLC16A2, SAR1B, TRDN, RBFOX1, MYBPH, TPM2, DMPK, SGCB,
CLIP2, CHRNG, HDAC9, PITPNM3, FOXG1, IL18BP, XPO4, CAV3, RELL1, CYBRD1, ATP8B4, RHOBTB2, CNN3, DEPTOR, TMEM86A, MOSPD1, PHEX, PPP3CB, CAMSAP2, GRINA, ZSCAN18, IGSF11, RGR, FAM174B, CASZ1,
PPP3CC, TSPAN3, ACOX3, EFHD1, SLC6A13, FYCO1, OPN3, RUSF1, ZNF592, BMERB1, LYSMD1, MAMDC2, ELFN1, TPT1, CYB5R1, JAM2, SERTAD1, EXOG, MYO18A, PRSS53, ZNF319, SNTA1, PCDHGC3, HECTD4, MCU,
DNALI1, RDH12, AFAP1L2, UTS2R, STUM, ZNF585A, ADGRD1, GOPC, MYO1C, CKB, SLC44A3, DVL3, LURAP1L, PRICKLE1, SLAIN2, KIFC3, ZNF385B, TECPR1, SLC12A6, MAPKAPK2, TG, RASSF3, MB21D2, ALPK2, SMIM10,
SLC12A4, KIF1B, BRINP2, IGF2R, ZMAT3, IP6K3, SLC20A2, BIN1, MPC1, BORCS6, SCN3B, IL17B, GRAMD1B, DLK1, TTC13, NEXN, JMJD6, ZDBF2, STK3, GYS1, VWA5A, GAB1, ZER1, AKAP17BP, TP63,
PRDM8, ZNF585B, HLCS, BACH1, PEX2, DUSP26, STAC3, MEF2C, LIN7B, TOM1, ASIC4, ABTB1, ZNF106, ETFDH, SOHLH2, DCAF5, NEFM, TSPAN7, CRYAB, DNAJB9, TSPAN31, ARFGAP1, JAM3, RTN4, PRPF18,
ARHGAP24, TCEAL1, SLC35F5, NUDT17, FAM114A2, DOK5, NFATC1, DES, PAN2, MSS51, NCAM1, TMEM201, LRTM1, NECAB3, CHRNA1, DDX24, N4BP2L2, GPR37, KCND3, OTUD4, MXD1, RHBDF1, FGF7, KLHL24, ALG10,
BEST3, ANKRD13D, STYXL2, RAP2C, SIRT2, MSTN, NUDT16L1, SMIM10L2B, CCDC141, ZNF385C, HSDL2, ADAMTS4, PRR16, GRIP2, PLD3, RGS2, MAPK4, LATS2, ENO3, CCNY, COL22A1, SGCD, GOLGA3, PRB4, GKAP1,
SMPD1, MSRB2, CXXC5, ARHGEF37, AGO4, DUSP2, DOCK11, KCNJ8, MYL6B, MIEF2, ANKRD65, DSCAML1, ENGASE, ENDOG, ANTXR2, ALPK3, TCEA3, TUBA4A, TERF2IP, AFAP1L1, EFCC1, TRAF5, TUT4, PBXIP1, DNASE1,
SVIL, PYGO2, MYL4, HOXB7, ALG10B, GTF2B, LRRFIP1, IFIT2, PJA2, APAF1, TRIM8, MRAS, NUMBL, TNNI1, DCK, FNDC5, RAG1, MEF2D, TMEM52, TRIM72, HIPK3, EIF2B2, LRRC14B, COMT, SPRED2,
COL19A1, TNNC1, PPM1K, MARK4, ADAMTS5, MYL1, MICU1, ZZEF1, CSDC2, SBDS, SMIM10L2A, PDLIM4, STK25, EDA2R, TXLNB, PSEN2, PKIG, YY1AP1, CACNG6, SHISA2, CRELD1, LRRC1, SLC17A5, SLC46A3, E2F8,
CFAP20, JMJD1C, HERPUD1, SRGAP2, ARMCX6, SH3GLB1, ANKRD44, RAD23A, RNF217, NR3C2, ST3GAL5, TAL2, ZCCHC18, ANKRD13A, ERBB4, WDR5, SELENOW, DUSP22, JOSD2, CACNB1, HDAC11, USP35, ZBTB43, REEP1, WIPI1,
PDE4DIP, MYMK, TRIM55, ZCCHC4, HIVEP2, ARMCX3, NEB, TMPRSS15, ARMCX1, FZD9, TPT1P8, ENOX2, RNF144B, VPS45, MED13L, MSANTD4, RANBP10, PRRT4, TMEM100, CLIP4, PPP1R15B, IFIT1, PPME1, CPEB4, TOB1,
SLA, ZKSCAN8, HSPB3, WDR44, TSPAN33, SYNPO2L, MITF, INPPL1, ATP2A2, TRIM54, AKIP1, MICALL1, SPAG6, EGR4, TMEM255A, TSC1, LIN37, ARRDC4, DYRK4, CNTN6, CAMK2A, SGTA, ACOT11, DCAF6, ARHGAP9,
PPP2R5B, MEF2A, DLL1, TBX15, GPN2, HMBOX1, PTPN1, APOBEC2, CDKN1A, TNNI2, PHLPP2, RAB5B, LTK, NES, SLC25A20, ACYP2, WSB2, CDK13, ARL6IP5, ARHGEF6, JAG2, TMEM65, SEC24C, VASH2, MAP1LC3A,
NAB2, TBX2, KATNBL1, ABTB2, PPFIBP2, UBR3, SMPX, ADAMTSL2, TMED4, CLPB, DOK7, TBCEL, FAM8A1, SRL, CRY2, UBE2E3, TMEM109, OTUD1, RBM18, PRKD1, LRRC39, PLK3, SLN, TRAF6, ENAH,
RNF19A, CUL7, TRIM52, HSPB2, SPTAN1, FILIP1, TMEM88, ZNF879, ENDOD1, GPR153, SC5D, HOMER3, XIRP1, WNT10A, CNOT6L, USP41P, HINT3, RFNG, NT5C2, TRIM63, ZDHHC21, UNC45B, GJD4, MRLN, BCL6,
PCDHA4, THAP3, AKAP6, PLEKHA6, SERINC1, NBEA, NECTIN3, PRDX6, CHRD, RMND5A, ELMO1, WDR26, UNC5CL, ETFRF1, JPH2, JPH1, FBXO32, PRB1, PACS2, SDE2, ZNF235, LRP4, HAGH, HRC, CAND2,
CDC14B, TPD52L1, PCDHGB4, MYOM3, TMEM115, WNT11, ARHGAP31, SETD3, LMCD1, SRPK3, SNAI1, GADD45G
